Organism: Homo sapiens
Source: DisGeNET, all sources
Class: Neoplastic Process

Score below 0.1, mostly text-mined (100):
- TP53 (tumor protein p53)
- ESD (esterase D)
- CD44 (CD44 molecule (IN blood group))
- PTGS2 (prostaglandin-endoperoxide synthase 2)
- APC (APC regulator of Wnt signaling pathway)
- CEACAM5 (CEA cell adhesion molecule 5)
- CEACAM3 (CEA cell adhesion molecule 3)
- CEACAM7 (CEA cell adhesion molecule 7)
- ERBB2 (erb-b2 receptor tyrosine kinase 2)
- MT-CO2 (mitochondrially encoded cytochrome c oxidase II)
- MYC (MYC proto-oncogene, bHLH transcription factor)
- PSG2 (pregnancy specific beta-1-glycoprotein 2)
- PER2 (period circadian regulator 2)
- SMUG1 (single-strand-selective monofunctional uracil-DNA glycosylase 1)
- MIR106B (microRNA 106b)
- MTCO2P12 (MT-CO2 pseudogene 12)
- AFP (alpha fetoprotein)
- RHOA (ras homolog family member A)
- CCND1 (cyclin D1)
- BCYRN1 (brain cytoplasmic RNA 1)
- RUNX3 (RUNX family transcription factor 3)
- CDH1 (cadherin 1)
- CDX2 (caudal type homeobox 2)
- CNR1 (cannabinoid receptor 1)
- COX8A (cytochrome c oxidase subunit 8A)
- CLDN3 (claudin 3)
- CLDN7 (claudin 7)
- CPOX (coproporphyrinogen oxidase)
- ACE (angiotensin I converting enzyme)
- DECR1 (2,4-dienoyl-CoA reductase 1)
- EGFR (epidermal growth factor receptor)
- FABP1 (fatty acid binding protein 1)
- FASN (fatty acid synthase)
- GAST (gastrin)
- GLS (glutaminase)
- GZMM (granzyme M)
- HGF (hepatocyte growth factor)
- IGFBP7 (insulin like growth factor binding protein 7)
- IL1RN (interleukin 1 receptor antagonist)
- IL6 (interleukin 6)
- CXCL8 (C-X-C motif chemokine ligand 8)
- IL10 (interleukin 10)
- KCNH2 (potassium voltage-gated channel subfamily H member 2)
- KCNQ1 (potassium voltage-gated channel subfamily Q member 1)
- L1CAM (L1 cell adhesion molecule)
- SMAD4 (SMAD family member 4)
- MLH1 (mutL homolog 1)
- MMP2 (matrix metallopeptidase 2)
- MMP9 (matrix metallopeptidase 9)
- MSH2 (mutS homolog 2)
- MUC2 (mucin 2, oligomeric mucus/gel-forming)
- PCNA (proliferating cell nuclear antigen)
- PER1 (period circadian regulator 1)
- PPIA (peptidylprolyl isomerase A)
- PPOX (protoporphyrinogen oxidase)
- PTEN (phosphatase and tensin homolog)
- RET (ret proto-oncogene)
- ROCK1 (Rho associated coiled-coil containing protein kinase 1)
- RPL6 (ribosomal protein L6)
- STAT3 (signal transducer and activator of transcription 3)
- TFF1 (trefoil factor 1)
- TFF3 (trefoil factor 3)
- TFRC (transferrin receptor)
- TGFB1 (transforming growth factor beta 1)
- TNF (tumor necrosis factor)
- VEGFC (vascular endothelial growth factor C)
- UNC5C (unc-5 netrin receptor C)
- PROM1 (prominin 1)
- GDF15 (growth differentiation factor 15)
- CLOCK (clock circadian regulator)
- PGRMC1 (progesterone receptor membrane component 1)
- KCNQ1OT1 (KCNQ1 opposite strand/antisense transcript 1)
- ECD (ecdysoneless cell cycle regulator)
- KLRK1 (killer cell lectin like receptor K1)
- RRP1B (ribosomal RNA processing 1B)
- RMC1 (regulator of MON1-CCZ1)
- RHOD (ras homolog family member D)
- CLDN18 (claudin 18)
- RNF43 (ring finger protein 43)
- GKN1 (gastrokine 1)
- ERGIC1 (endoplasmic reticulum-golgi intermediate compartment 1)
- SOX17 (SRY-box transcription factor 17)
- GGCT (gamma-glutamylcyclotransferase)
- SLC19A3 (solute carrier family 19 member 3)
- MUC16 (mucin 16, cell surface associated)
- MDGA2 (MAM domain containing glycosylphosphatidylinositol anchor 2)
- MIR122 (microRNA 122)
- MIR196A1 (microRNA 196a-1)
- MIR21 (microRNA 21)
- MIR29C (microRNA 29c)
- MIR34B (microRNA 34b)
- MIR328 (microRNA 328)
- MIR499A (microRNA 499a)
- UCA1 (urothelial cancer associated 1)
- MIR421 (microRNA 421)
- TDRG1 (testis development regulator, piRNA precursor)
- GACAT2 (gastric cancer associated transcript 2)
- MIR1180 (microRNA 1180)
- KLRC4-KLRK1 (KLRC4-KLRK1 readthrough)
- MIR4632 (microRNA 4632)

Disease: Early gastric cancer
UMLS: C0349530
